TNK2
Homo sapiens, miEAA, NPInter mature

microRNAs (14):
- hsa-miR-125a-3p
- hsa-miR-125b-5p
- hsa-miR-1267
- hsa-miR-296-3p
- hsa-miR-3064-3p
- hsa-miR-3184-3p
- hsa-miR-328-3p
- hsa-miR-329-3p
- hsa-miR-362-5p
- hsa-miR-370-3p
- hsa-miR-4319
- hsa-miR-6504-3p
- hsa-miR-6893-3p
- hsa-miR-874-3p
